# ZNF564 (zinc finger protein 564)

Organism: Homo sapiens
Source: ChEA3 tissue library, breast
Content: genes co-expressed with the factor in samples of this tissue

Co-expressed genes (300):
ZNF627, ZNF14, KRABD5, GAN, CCSER1, BAGE2, ATAD2B, BRWD1, DDX6, ZNF124, RANBP17, MED13, RP11-382A20.3, TOGARAM1, TLK2, ZNF765, USP37, APPBP2, TYW5, ZNF254, ZNF443, ZNF148, ZNF616, THUMPD1, ZBTB37,
ZNF624, WDR5B, TRPM7, MGA, ZNF572, GDAP2, SPICE1, ZNF480, PARD6B, SIKE1, ZYG11A, DTWD2, ZNF252P, RPS6KB1, ERCC6L2, RAB21, CHD6, ZNF675, FAM106DP, INPP4B, WDR89, ZRANB3, USP8, TRIQK, STX17,
DPY19L4, SPOPL, ZFP1, ZNF845, INTS2, SYTL2, GAPVD1, ZNF250, KLHL28, MCM9, RP11-556O9.4, ZNF217, ARHGAP12, AKAP5, XIAP, VPS13B, ZBTB11, BRIP1, PTPN4, ZNF277, RAB22A, RBM12B, RNF115, CSDE1, PAPOLG,
ZNF510, BRCA2, TUBD1, TMED8, ZNF12, RGS17, SPPL2A, METTL2A, SAMD15, EPB41L5, ZNF766, DMXL2, RBAK, PEX13, ZNF430, ZNF619, ZBED6, ZC3H14, GABPB1, PHLPP2, TRIM37, GNAI3, ZNF433, MPHOSPH9, PANK1,
TPTE, PPM1D, ZNF267, SIX4, NCOA3, ZNF451, DCP2, CTD-2245F17.3, TYW2, PAWR, ZNF484, ZNF708, ZNF141, NMD3, PCDHAC1, NRAS, STEEP1, SCAI, ZNF761, ZNF283, STYX, TRNT1, ZFYVE16, ZNF566, ZNF823,
DMRTA1, BMPR1A, ATF7IP2, ZNF525, NBEA, EPHA6, SP3, ST8SIA4, ABRAXAS1, TMEM161B, SLC25A30, INIP, VSIG10, SRBD1, CNOT2, PDS5B, SACK1B, ZNF551, HEATR6, DCDC2, ZMYM2, ARID2, ZNF799, HIPK1, ZNF28,
USP32, ZNF724, ALMS1, USP3, RO60, RP5-1049G16.4, SPTSSB, SYAP1, ZNF726, BIRC6, DTWD1, ZNF253, PLCB1, FUT9, ACVR2B, G2E3, ZNF639, RP11-15E18.5, SOCS4, RP11-437B10.1, GNA13, LINS1, MREG, METTL6, ZNF780A,
FAM217B, DHX40, ZFP90, SENP5, TTC5, OCLN, IREB2, CYRIB, PRELID3B, EIF4E, ZNF85, NAPG, SLC25A24, AP5S1, SYDE2, IFT22, MAP10, ZNF816, CSTF1, SMIM14, DZIP3, BARD1, ZNF268, THAP6, PLCG2,
DBR1, THADA, SKA2, ZFP30, ZNF140, USP15, KICS2, PPP1R2, ZFP14, FANCM, BCAS2, WDR17, AP4E1, SENP6, PUS7L, USP6NL, SYNJ2BP, LLPH, ZZZ3, PGBD2, ZBTB35, PGGT1B, BTBD7, SPECC1, AC136289.1,
SLC2A3P4, CPSF2, ZDHHC20, C2orf69, HAUS3, ZNF772, LIN54, ZNF180, SP4, CLTC, PDCL, SEC22A, ADAMTS19, TIMM9P2, EXOSC6, PSMD6, COIL, LMBR1, CCNT1, FAM171B, RNF139, INTS6, RP11-3K24.3, CAND1, KYNU,
STAM2, MOCS3, ZNF714, NRCAM, HAPSTR1, METTL14, ZSCAN2, MAP3K2, NBN, OR8D1, TBC1D12, RP13-359K18.1, PPP4R2, RP4-591B8.2, TBC1D30, RP11-178C3.6, ZNF280D, AP4S1, GLRX5, B3GALNT1, CCDC170, METTL25, HECTD1, IFT38, TRMT2B,
PPP6R3, UTP23, MB21D2, H3C6, NAA25, PLEKHF2, PPP1R3D, PHACTR2, NRIP1, KCTD18, FBXO22, ZNF75D, WWOX, USP6, TOP2B, NDUFAF6, SLC35F5, SEPSECS, ZNF440, DBF4, RBSN, MBD5, EXOC6, ATP6V0A2, PPP1R15B
